Transcription factor: MEOX1 (mesenchyme homeobox 1)
Species: Homo sapiens
Database: ChEA3, Enrichr query co-occurrence library
Content: the 300 genes that most often appear with the factor in gene lists submitted for enrichment analysis

Co-occurring genes (298):
CXCL10, COL1A1, TINAGL1, DLEC1, COL3A1, POSTN, DDR2, COL15A1, EGR1, IGF1, TNC, CXCL12, MFAP4, AURKB, IGFBP3, LUM, EGR2, COL6A3, IGFBP5, BHLHE40, DCN, COL4A1, BGN, COL5A2, FOS,
CCN2, CCN1, ADAMTS1, SERPINE1, MGP, COL5A1, TGFBI, FN1, CCDC80, EBF1, FBN1, CPA4, PTP4A3, ACTA2, EMP1, MMP2, SPARC, SFRP2, COL1A2, PXDN, CXXC1, COL4A2, VCAN, OSER1, FBLN2,
APOD, TAGLN, CCL2, SERPINF1, MEST, DPT, THBS1, MFAP5, MEOX2, ANGPTL4, PTGS2, OGN, COL6A2, APLNR, EFEMP1, DUSP6, COL12A1, SFRP1, LOXL2, PCOLCE, FBLN5, ATF3, SPARCL1, SULF1, TMEM100,
CYP1B1, CNN1, GPX3, IGFBP4, AQP1, EDN1, FMO4, EDNRB, GNG11, COL14A1, KLF4, SVEP1, CD248, FABP4, CFH, VCAM1, FOSB, C3, CD34, CAVIN2, LRRC32, IGFBP7, TMEM119, FSTL1, CCND1,
AKAP12, MRTFA, ETS1, ACTG2, LPL, MFAP2, ITIH5, PDGFRA, PDGFRB, PTN, CDH5, ZBTB16, COL6A1, CCND2, PRSS23, VWF, CD74, CAV1, ISLR, AOC3, COL8A1, LOX, CD36, THY1, CTHRC1,
PRRX1, ERLN, ALDH1A3, SERPINE2, PTX3, MLF2, BMP4, ENPP2, LOXL1, GASK1B, LAMA4, MYLK, CXCL14, NID2, CCN4, THBS2, JAM2, IL33, RGS5, TXNIP, ADM, TIMP3, EMCN, PDK4, CDH11,
NRP1, NPRL3, IGFBP6, IL6, SLIT1, OLFML3, C1QTNF1, FAP, ANXA1, MYL9, ASPN, SERPING1, COL18A1, ADAM12, TIMP1, EDNRA, KDR, COL11A1, RHOJ, TGFB2, FMOD, CDKN1A, LEF1, DPYSL2, PPARG,
FOXC1, PTGIS, LDB2, SRPX, INHBA, ADAMTS5, SERPINB8, TGM2, TFPI2, PAMR1, PLPP3, ANXA3, LTBP3, EPAS1, CRISPLD2, SGK1, SOX9, FLI1, MMP9, GPC3, RGS2, NTRK2, ALDH1A2, MRC2, DIO2,
GAS1, S100A4, NID1, CEBPD, S1PR1, COLEC12, CPXM1, NR2F1, PRELP, LHFPL6, SEMA3C, HOOK2, SPRY1, HECA, PLAT, MCAM, CXCR4, ENG, IGF2, PLVAP, MEIS2, G0S2, ARID4A, SNAI2, TGFBR3,
SOAT2, BMP2, PCDHB16, LIMCH1, CX3CL1, ESM1, LAMA2, ANGPT1, GBP2, IFIT3, EGR3, VSIG2, HMCN1, ID1, THBS4, DPYSL3, SCARA5, OLFML2B, RSPO3, SMIM29, IGFBP2, SULF2, PHLDA1, BCL6B, GPNMB,
CYGB, MEF2C, DAB2, CD93, POLR2D, TNS1, STEAP4, COMP, CDO1, IL1R1, NCOA3, CYP26B1, LPAR1, ABI3BP, LRIG1, SYNPO, SOCS3, VIM, TNFAIP6, THBD, TM4SF1, SOD3, MAFB, TWIST1, FBN2,
MME, TFPI, MSX1, GAS7, DDIT4, ITGBL1, MATN2, HAS2, RUNX1, CFD, ADAM19, FBLN1, AGTR1, GEM, PENK, ICAM1, ERG, CAPN5, H19, PRDM1, NREP, CP, UNC5B
